# CLPP

Organism: Escherichia coli K-12
Source: Enrichr library PPI Hub Proteins
Set type: proteins that physically interact with the named protein or belong to its complex
Resource: http://amp.pharm.mssm.edu/X2K

Genes (131):
- 231403
- accA
- aceE (pyruvate dehydrogenase E1 component)
- adk (adenylate kinase)
- agaI
- alr
- ansA
- argC
- argF
- argG
- aroB
- asd (aspartate-semialdehyde dehydrogenase)
- basR
- bioA
- carA
- CBF2
- CFBPC
- cheA
- pheS (phenylalanine--tRNA ligase)
- clpP (ATP-dependent Clp protease proteolytic subunit)
- clpX (ATP-dependent Clp protease ATP-binding subunit ClpX)
- CMER
- dapB
- degP
- dnaK
- dsbG
- eno
- hemA (glutamyl-tRNA reductase)
- hemB (porphobilinogen synthase)
- fabH
- fcl
- hypE (carbamoyl dehydratase HypE)
- flgA
- fliG
- fliM
- ftsY
- gfcD
- GH1
- glmS
- GNE
- greA
- groL
- grpE (nucleotide exchange factor GrpE)
- gmk (guanylate kinase)
- gyrA
- rfaD
- hsdR
- hslV
- ITGB4
- kefC
- KTRA
- dld
- livF
- livJ
- lon (Lon protease)
- lpxD
- fabD
- metK
- mtlA
- mutL
- napB (periplasmic nitrate reductase cytochrome c550 protein)
- narG
- narZ
- iscS (cysteine desulfurase IscS)
- OORC
- panD (aspartate 1-decarboxylase proenzyme)
- parE
- PEB1A
- PETA
- PSEC
- purB (adenylosuccinate lyase)
- purM
- PYRC2
- C20ORF24
- recA (DNA recombination/repair protein RecA)
- rfbC
- rhlE
- rho (transcription termination factor Rho)
- rhsE
- ribD
- ribE
- rimM
- rimO
- ribB (3,4-dihydroxy-2-butanone-4-phosphate synthase)
- rluE
- rnhA
- rplA
- rplC
- rplD
- rplE
- rplJ
- rplK
- rplL
- rplM
- rplS
- rplU
- rpmB
- rpmC
- rpmG
- rpoC
- rpoN
- rpsB
- rpsF
- rpsG
- rpsJ
- rpsP
- rraB
- ruvA
- SAP18
- secA
- glyA (serine hydroxymethyltransferase)
- slyD
- tatE
- clpA (ATP-dependent Clp protease ATP-binding subunit ClpA)
- thiE
- tig
- tilS
- trpB
- trpS
- trxA
- trxB
- tufA
- ugpB
- UXAA'
- waaF
- prs (ribose-phosphate diphosphokinase)
- yahN
- ydiH
- yegL
- yehC
- yfiF
